Organism: Homo sapiens
Source: Harmonizome dataset Pathway Commons Protein-Protein Interactions
Set type: interacting protein
Association: protein-protein associations from low-throughput or high-throughput protein-protein interaction data
Measurement: association by data aggregation

Genes (12):
- CHAT (choline O-acetyltransferase)
- CPLX1 (complexin 1)
- PPFIA1 (PPFI scaffold protein A1)
- PPFIA2 (PPFI scaffold protein A2)
- PPFIA3 (PPFI scaffold protein A3)
- PPFIA4 (PPFI scaffold protein A4)
- RIMS1 (regulating synaptic membrane exocytosis 1)
- SNAP25 (synaptosome associated protein 25)
- STX1A (syntaxin 1A)
- STXBP1 (syntaxin binding protein 1)
- TSPOAP1 (TSPO associated protein 1)
- UNC13B (unc-13 homolog B)

Gene set: SLC18A3
solute carrier family 18 (vesicular acetylcholine transporter), member 3. This gene is a member of the vesicular amine transporter family. The encoded transmembrane protein transports acetylcholine into secretory vesicles for release into the extracellular space. Acetylcholine transport utilizes a proton gradient established by a vacuolar ATPase. This gene is located within the first intron of the choline acetyltransferase gene. [provided by RefSeq, Jul 2008] (NCBI Entrez Gene Database, 6572)
Link: http://www.ncbi.nlm.nih.gov/gene/6572
